Structure: SDQL
Species: Caenorhabditis briggsae
Database: WormBase anatomy annotations
Description: Posterior lateral interneuron, process projects into ring
Identifier: WBbt:0004993
Parent terms: is a posterior lateral left ganglion; is a SDQ

Genes expressed here (1):
- Cbr-unc-47 (Protein CBR-UNC-47): partial, WBPaper00041608
